# Methadone hydrochloride

Organism: Homo sapiens
Source: DSigDB
Evidence: PubChem bioassay activity

Targets (1):
- TDP1 (tyrosyl-DNA phosphodiesterase 1): Potency 17.3824 uM; Potency 19.5033 uM
